magnesium ion transmembrane transport
Dictyostelium discoideum, Gene Ontology annotations

The directed movement of magnesium ion across a membrane.

Identifier: GO:1903830
Parent terms: is a magnesium ion transport; is a monoatomic cation transmembrane transport
Child terms with annotated genes: mitochondrial magnesium ion transmembrane transport (1); magnesium ion transport from cytosol to endoplasmic reticulum (1)
Aspect: biological process
Evidence codes: IEA electronic annotation

Genes annotated directly: involved in, IEA (5):
- mmgt (TMEM32 family protein)
- DDB_G0278047 (hypothetical protein)
- DDB_G0286043 (hypothetical protein)
- DDB_G0268810 (magnesium-translocating P-type ATPase)
- DDB_G0291384 (hypothetical protein)

Further genes annotated to more specific terms (2):
DDB_G0275813, DDB_G0289985
